Organism: Bos taurus
Source: Gene Ontology annotations
Aspect: biological process
Evidence codes: IBA biological aspect of ancestor; IEA electronic annotation

Genes annotated directly (3):
- LRP4 (LDL receptor related protein 4): involved in, IEA
- NLGN2 (neuroligin 2): involved in, IEA
- NLGN3 (neuroligin 3): involved in, IBA

GO term: presynaptic membrane assembly
The aggregation, arrangement and bonding together of a set of components to form a presynaptic membrane, including any proteins associated with the membrane, but excluding other cellular components. A presynaptic membrane is a specialized area of membrane of the axon terminal that faces the plasma membrane of the neuron or muscle fiber with which the axon terminal establishes a synaptic junction.
Identifier: GO:0097105
Synonyms: pre-synaptic membrane assembly
Parent terms: is a membrane assembly; is a presynaptic membrane organization; part of presynapse assembly
